# Clathrin coat of trans-Golgi network vesicle

Organism: Homo sapiens
Source: Enrichr library Jensen COMPARTMENTS
Set type: proteins located in a subcellular compartment
Resource: http://compartments.jensenlab.org/

Genes (10):
SLC18A3 CLTC AP1S1 CLTCL1 CLTA SYNRG AP2A1 CLTB AP1G2 AFTPH
